GABA(A) receptor alpha-3 (GABRA3)
Therapeutic Target Database, successful target

Gene: GABRA3
Synonyms: Gamma-aminobutyric acid receptor subunit alpha-3; GABA-A receptor alpha 3; GABA(A)Gamma-aminobutyric-acid receptor alpha-3 subunit precursor receptor; GABA(A) receptor subunit alpha-3
Class: Neurotransmitter receptor
Function: GABA, the major inhibitory neurotransmitter in the vertebrate brain, mediates neuronal inhibition by binding to the GABA/benzodiazepine receptor and opening an integral chloride channel.

Drugs by highest clinical status
Approved: Flumazenil (modulator (allosteric modulator))
Phase 2: Adipiplon (modulator); NS-2710 (modulator); GSK683699 (inhibitor)
Discontinued in Phase 1: AZD6280 (modulator)
Investigative: MRK016 (modulator); MK-0343 (modulator); tetrahydrodeoxycorticosterone (modulator (allosteric modulator)); alpha3IA (modulator (allosteric modulator)); alpha5IA (modulator (allosteric modulator)); [18F]fluoroethylflumazenil (modulator (allosteric modulator)); DMCM (modulator (allosteric modulator)); TP003 (modulator (allosteric modulator)); [35S]TBPS (blocker (channel blocker)); 6-bromo-3-ethoxycarbonyl-4-quinolone (inhibitor); 6-ethyl-3-(3-methylbutoxycarbonyl)-4-quinolone (inhibitor); 6-benzyl-3-ethoxycarbonyl-4-quinolone (inhibitor); RY-066 (inhibitor); 3-Ethoxy-9H-beta-carboline (inhibitor); 9H-beta-Carboline-3-carboxylic acid ethyl ester (inhibitor); Beta-Carboline-3-carboxylic acid t-butyl ester (inhibitor); Barbituric acid derivative (inhibitor); 3-Butoxy-9H-beta-carboline (inhibitor); 3-Propoxy-9H-beta-carboline (inhibitor); 3-(3-Methyl-butoxy)-9H-beta-carboline (inhibitor); 3-Isobutoxy-9H-beta-carboline (inhibitor); Sec-butyl 9H-pyrido[3,4-b]indole-3-carboxylate (inhibitor); Ethyl 6-iodo-9H-pyrido[3,4-b]indole-3-carboxylate (inhibitor); Ro-4938581 (inhibitor); L-655708 (inhibitor); 3-(hexa-1,3-dienyloxy)-9H-pyrido[3,4-b]indole (inhibitor); 3-(benzyloxy)-9H-pyrido[3,4-b]indole (inhibitor); CI-218872 (inhibitor); 5-[(1R)-1-ammonioethyl]isoxazol-3-olate (inhibitor); (2E,4S)-4-ammoniopent-2-enoate (inhibitor); (4R)-4-ammoniopentanoate (inhibitor); (4S)-4-ammoniopentanoate (inhibitor); 5-[(1S)-1-ammonioethyl]isoxazol-3-olate (inhibitor); piperidine-4-sulphonic acid (agonist); Ro-15-3505 (inhibitor); isonipecotic acid (agonist); [3H]Ro154513 (inhibitor); [3H]CGS8216 (modulator (allosteric modulator)); AMENTOFLAVONE (inhibitor); TBPS (blocker (channel blocker))
